Gene set: over
Species: Homo sapiens
Database: Harmonizome dataset GeneRIF Biological Term Annotations
Set type: biological term
Association: gene-biological term associations from literature-supported statements describing functions of genes
Measurement: association by literature curation

Genes (685):
ABCB1, ABCD1, ABL1, ACAN, ACE, ACE2, ACKR1, ACTR8, ACVRL1, ADAM10, ADAMTS13, ADH1B, ADIPOQ, ADRA1B, ADRA1D, ADRA2A, ADRA2B, ADRA2C, ADRB2, AGT, AHCY, ALB, ALCAM, ALDH1A2, ALDH2,
AMFR, AMH, AMN, ANG, ANGPTL4, ANO5, APC, APEX1, APOA1, APOA5, APOB, APOC3, APOE, APP, AQP1, AR, ARG1, ATAD2, ATP1A2, AURKA, AVP, AVPR2, BACE1, BACE2, BAK1,
BAX, BCL2, BCL2L11, BCR, BDNF, BGN, BIRC5, BLM, BMP7, BRAF, BRCA1, BRCA2, BRD7, BST2, BTK, C1QBP, C2, C3, C5AR1, CA2, CA9, CACNA1C, CACNA1H, CALR, CAPN1,
CAPN10, CAPN2, CAPZA1, CASP1, CASR, CAV1, CBL, CBLB, CBS, CCL2, CCN2, CCNA1, CCNB2, CCND1, CCNG1, CCR5, CD14, CD1D, CD247, CD28, CD44, CD46, CD70, CD80, CDH1,
CDH13, CDH2, CDK2, CDK4, CDK9, CDKN1A, CDKN1B, CDKN2A, CENPA, CENPB, CENPE, CENPS, CFB, CFTR, CGA, CHI3L1, CHIT1, CHRNA3, CHRNA4, CHRNB2, CISD1, CLU, COL18A1, COL1A1, COL2A1,
COL5A1, COL5A2, COMP, COMT, COQ2, CPB2, CRB1, CREB3L1, CRP, CRYAB, CRYBB2, CSF1, CSF2RB, CST3, CTLA4, CTNNB1, CXCL12, CXCL8, CXCR3, CXCR4, CYP11B2, CYP1A1, CYP1A2, CYP2B6, CYP2C9,
CYP2D6, CYP2E1, CYP3A4, DBF4, DBH, DEFB1, DEFB4A, DISC1, DKK1, DMPK, DNM2, DNMT1, DNMT3A, DNMT3B, DPP4, DPP8, DPP9, DPYD, DRD2, DRD4, DUX4L1, EGF, EGFR, EIF2AK2, EIF4E,
EIF4EBP1, EIF4EBP2, ELANE, ELN, ENG, ENHO, ENO1, ENO2, EPB41, EPHA5, EPO, ERBB2, ERCC1, ESR1, ESR2, ETS1, EWSR1, EZH2, EZR, F10, F2, F2RL2, F3, F5, F8,
FAAH, FABP1, FABP7, FADS1, FADS2, FANCM, FAP, FBP1, FCGR1A, FCN2, FCN3, FEN1, FGF1, FGF2, FGF21, FGF23, FGFR1, FGFR3, FHIT, FKBP4, FLG, FLT1, FMR1, FN1, FOSB,
FOXL2, FOXO3, FSCN1, FST, FSTL3, FTL, FTO, FURIN, FXYD5, G6PD, GAA, GABRA3, GABRB3, GABRG2, GABRR1, GAD2, GAL, GALM, GAPDH, GATA3, GBA1, GCG, GCH1, GCK, GEM,
GFAP, GGCX, GGH, GH2, GHRL, GJA8, GJB1, GJB2, GLA, GLRA1, GNB3, GNRH1, GNRHR, GP6, GPT, GPX1, GRB2, GREB1, GRIA2, GRIK1, GSK3B, GSN, GSTCD, GSTM1, GSTP1,
GSTT1, GUK1, HBA1, HBB, HDAC2, HFE, HGF, HGS, HIF1A, HIF1AN, HLA-A, HLA-B, HLA-DQA1, HLA-DQB1, HLA-DRB1, HMGA1, HMGA2, HMGB1, HMOX1, HNRNPA1, HNRNPF, HOXB13, HOXB5, HPCA, HPX,
HSD11B1, HSPA4, HSPE1, HTR2A, HTR5A, HTT, IAPP, IBSP, ICAM1, ID2, IDE, IFIT3, IFNB1, IFNG, IGES, IGF1, IGF1R, IGF2, IGF2BP3, IGFBP1, IGFBP3, IGKC, IGKV@, IGLV@, IL10,
IL12A, IL12B, IL1A, IL1B, IL1RN, IL2, IL23A, IL27, IL27RA, IL2RG, IL3RA, IL4R, IL6, IL7R, INHA, INS, INSR, IP6K2, IRF6, IRF7, IRS2, ITGA4, ITGA5, ITGA6, ITGAM,
ITGB1, ITGB4, ITGB6, ITK, JAK2, JUN, KCNH2, KCNMA1, KCNQ1, KCTD18, KDR, KIF5B, KIT, KL, KLF8, KLK3, KLLN, KLRK1, KRAS, KRT18, KRT20, KRT5, KRT6A, KRT8, LAMA5,
LBP, LDOC1, LEF1, LEO1, LEP, LGALS1, LHX4, LIN9, LPAR1, LPL, LRPAP1, LRRK2, LTB4R, LTF, LYVE1, MAOA, MAP3K5, MAPT, MBL2, MC1R, MC4R, MCAM, MCL1, MDM2, MECP2,
MEN1, MET, MGAT5B, MGP, MIF, MIR125B1, MIR130A, MIR148B, MIR15B, MIR23B, MKI67, MLH1, MLLT11, MME, MMP1, MMP3, MMP9, MMRN1, MPZ, MSH3, MST1R, MSX1, MTDH, MTOR, MTRR,
MUC16, MUC5AC, MYB, MYBL2, MYC, MYCN, MYH9, NDEL1, NDRG4, NDUFA13, NEIL2, NEWENTRY, NFE2, NFE2L2, NFKB1, NFYA, NGB, NHERF1, NKX2-1, NKX2-5, NKX3-1, NLRP3, NME1, NMNAT1, NMNAT3,
NOD2, NOS2, NOTCH1, NOTCH3, NPPA, NPPB, NQO2, NR0B1, NR3C1, NR3C2, NRAS, NRP1, OBSCN, OCA2, OLIG2, OPRM1, OR10G4, OTOF, OXTR, P2RY6, PADI4, PAFAH1B1, PALB2, PARP1, PAX2,
PCA3, PDCD2, PDCD2L, PDE4D, PDGFRB, PDIA3, PER3, PF4, PFKM, PGAM5, PGR, PIK3CA, PIM2, PIN1, PINK1, PKLR, PLA2G7, PLCG1, PLCZ1, PLD1, PLK1, PLK2, PMEL, PMP22, PNLIPRP3,
PON1, POR, POSTN, POU1F1, PPP1CB, PRAME, PRDX2, PRF1, PRKCB, PRKN, PRNP, PROM1, PRTN3, PSEN1, PSMA3, PSMD4, PTEN, PTGS1, PTGS2, PTH, PTN, PTPN1, PTPRB, PXN, PYY,
RAC1, RAD23A, RAD51, RAF1, RAG1, RAG2, RAP1A, RASSF1, RBL1, RELA, REN, RGS1, RGS17, RGS7, RGS9, RHOC, RIC3, RLS4, RMI1, ROCK1, RRAD, RRAS, RUNX1, RUNX1T1, RUNX3,
RXFP1, RYR1, S100B, S1PR1, S1PR3, SAFB, SATB2, SCG2, SCLY, SCN1A, SCNN1G, SDHA, SDHAF1, SDHAF2, SDHB, SDHC, SDHD, SELL, SELPLG, SERPINA1, SERPINB9, SERPINE2, SETX, SFRP2, SFRP4,
SFRP5, SGSH, SH3BP2, SIRT1, SIX1, SKP2, SLC12A1, SLC25A1, SLC2A1, SLC2A9, SLC3A2, SLC45A2, SLC6A3, SLC6A4, SLC7A5, SLC9A4, SMARCAL1, SNAI1, SNCA, SOD1, SORL1, SOX10, SOX3, SOX9, SPACA3,
SPANXA1, SPATS2L, SPP1, SPTB, SRC, SRD5A1, SRGAP2, SSB, STAT1, STAT3, STAU1, STRA13, SUZ12, TAFAZZIN, TAPBP, TAS2R38, TBX21, TCIM, TERF2, TERT, TET2, TFRC, TG, TGFB1, TGFBR1,
THBS1, THOP1, TIAM1, TIMP1, TIMP2, TK2, TLR2, TLR4, TMPO, TMPRSS2, TNC, TNF, TNFAIP3, TNFRSF11A, TNFSF10, TNFSF13, TNFSF13B, TNFSF14, TNFSF18, TNNI3, TNNT2, TOMM70, TOP2A, TOP3A, TP53,
TP63, TPM2, TRD, TREM1, TRG, TRIM25, TRIM5, TSHB, TTK, TYMS, TYR, TYRP1, USP7, VAMP3, VCP, VEGFA, VHL, VIM, VKORC1, VPS13B, VWF, WAS, WFIKKN2, WIF1, WNT3A,
WNT5A, WT1, XBP1, XDH, XIST, XYLT1, ZAP70, ZEB2, ZNF224, ZNF350
